# Disorders of Environmental Origin

Organism: Homo sapiens
Source: Rat Genome Database disease ontology annotations
Evidence codes: ISO sequence orthology

Disorders caused by external forces rather than by physiologic dysfunction or by pathogens.

Genes annotated directly (15):
- AGTR1 (angiotensin II receptor type 1): ISO PMID:35762508
- CAT (catalase): ISO PMID:35762508
- CYP11A1 (cytochrome P450 family 11 subfamily A member 1): ISO PMID:35762508
- CYP11B1 (cytochrome P450 family 11 subfamily B member 1): ISO PMID:35762508
- CYP21A1P (cytochrome P450 family 21 subfamily A member 1, pseudogene): ISO PMID:35762508
- CYP21A2 (cytochrome P450 family 21 subfamily A member 2): ISO PMID:35762508
- GPX1 (glutathione peroxidase 1): ISO PMID:35762508
- MC2R (melanocortin 2 receptor): ISO PMID:35762508
- NR4A1 (nuclear receptor subfamily 4 group A member 1): ISO PMID:35762508
- NR4A2 (nuclear receptor subfamily 4 group A member 2): ISO PMID:35762508
- NR5A1 (nuclear receptor subfamily 5 group A member 1): ISO PMID:35762508
- SCARB1 (scavenger receptor class B member 1): ISO PMID:35762508
- SOD1 (superoxide dismutase 1): ISO PMID:35762508
- SOD2 (superoxide dismutase 2): ISO PMID:35762508
- STAR (steroidogenic acute regulatory protein): ISO PMID:35762508

Further genes annotated to more specific terms (4):
PNPLA6 XPC PTPRD CYP2C19

Identifier: DOID:9001878
Parent terms: is a disease
Child terms with annotated genes: Environmental Illness (5)
